Organism: Homo sapiens
Source: Enrichr library PFOCR Pathways 2023
Set type: genes read from a pathway figure of a published paper
Resource: https://pfocr.wikipathways.org/

Genes (33):
- ADCY9 (adenylate cyclase 9)
- ATF1 (activating transcription factor 1)
- ATF1-PS
- BAD (BCL2 associated agonist of cell death)
- BRAF (B-Raf proto-oncogene, serine/threonine kinase)
- BRF1 (BRF1 general transcription factor IIIB subunit)
- CACNA1A (calcium voltage-gated channel subunit alpha1 A)
- COL4A6 (collagen type IV alpha 6 chain)
- CSF1R (colony stimulating factor 1 receptor)
- DDR1 (discoidin domain receptor tyrosine kinase 1)
- EGFR (epidermal growth factor receptor)
- ELK1 (ETS transcription factor ELK1)
- ELK3 (ETS transcription factor ELK3)
- FOS (Fos proto-oncogene, AP-1 transcription factor subunit)
- GRB2 (growth factor receptor bound protein 2)
- JUN (Jun proto-oncogene, AP-1 transcription factor subunit)
- KIT (KIT proto-oncogene, receptor tyrosine kinase)
- KRAS (KRas proto-oncogene, GTPase)
- LAT (linker for activation of T cells)
- MYC (MYC proto-oncogene, bHLH transcription factor)
- NTRK1 (neurotrophic receptor tyrosine kinase 1)
- PAX6 (paired box 6)
- PDGFRA (platelet derived growth factor receptor alpha)
- PDGFRB (platelet derived growth factor receptor beta)
- PRKAR1A (protein kinase cAMP-dependent type I regulatory subunit alpha)
- PTK2B (protein tyrosine kinase 2 beta)
- RAF1 (Raf-1 proto-oncogene, serine/threonine kinase)
- RAP1A (RAP1A, member of RAS oncogene family)
- RAPGEF3 (Rap guanine nucleotide exchange factor 3)
- RET (ret proto-oncogene)
- SRC (SRC proto-oncogene, non-receptor tyrosine kinase)
- SRF (serum response factor)
- ZAP70 (zeta chain of T cell receptor associated protein kinase 70)

Set: PMC6549576 F2
Study: PMC6549576
